transmembrane transporter complex
Canis lupus familiaris, Gene Ontology annotations

A transmembrane protein complex which enables the transfer of a substance from one side of a membrane to the other.

Identifier: GO:1902495
Parent terms: is a membrane protein complex; is a transporter complex
Child terms with annotated genes: monoatomic ion channel complex (294); respiratory chain complex I (58); respiratory chain complex III (7); respiratory chain complex IV (51); ATPase dependent transmembrane transport complex (53)
Aspect: cellular component
Further genes annotated only to more specific terms: 457
Evidence codes: IBA biological aspect of ancestor; IEA electronic annotation

Genes annotated directly (3):
- CHRNA10 (cholinergic receptor nicotinic alpha 10 subunit): part of, IBA
- CHRNA9 (cholinergic receptor nicotinic alpha 9 subunit): part of, IBA
- ZACN (zinc activated ion channel): part of, IBA

Genes annotated directly: part of, IEA (21):
SLC6A19 TRPA1 SLC30A5 SLC7A8 SLC7A6 SLC30A7 ATP6V0C SLC30A10 SLC30A8 CNGB1 SLC3A1 ATP6V0B SLC7A9 SLC3A2 CNGB3 SLC7A5 ACE2 SLC30A6 SLC30A3 PDZK1IP1 SLC30A1
